# GOBP_PHOTORESPONSE_RECOVERY

Organism: Mus musculus
Source: MSigDB 2026.2.Mm, GO biological process

photoresponse recovery

Members (6):
Slc24a4 Grk1 Rgs9 Slc24a2 Rgs9bp Guca1a

Exact source: GO:0036368
